dystonia 35, childhood-onset
Saccharomyces cerevisiae S288C, Alliance of Genome Resources disease annotations

A dystonia characterized by the onset of a dystonic movement disorder in the first year of life that has material basis in compound heterozygous mutation in the SHQ1 gene on chromosome 3p13.

Identifier: DOID:0060955
Synonyms: DYT35
Parent terms: is a autosomal recessive disease; is a dystonia
Evidence codes: IEA electronic annotation

Associated genes (1):
- SHQ1 (Hsp90 cochaperone SHQ1): implicated via orthology, IEA based on SHQ1 (Hsa)
